cfa-miR-301a
Canis lupus familiaris, miRDB v6.0

Method: targets predicted by MirTarget, scored from 50 to 100; a score above 80 is most likely real

Predicted targets, score 80 to 90 (68):
NEK1 CLCN3 KIAA1191 OTUD3 DCBLD2 RNF38 UBXN2B PXK BAG5 PAK6 RTCA LDLR SLFN14 G0S2 ARHGAP12 ZFYVE9 CNOT7 VPS37A TOGARAM1 TANC2 RFX2 FOSL2 LMLN PTP4A1 MLLT6
NSD3 FOSL1 SYT6 CAMTA1 WNK1 ANKIB1 JARID2 LRP8 PDK1 SRSF2 MBNL1 PPARG LARP4 ATP6V1B2 WNT2B PDLIM4 KLF3 CD36 RNF216 C28H10orf88 THOP1 CLCN5 ADAMTS20 FOXF2 EPC2
THSD7A WEE1 ING2 MET WDFY3 UBL3 LOC482454 SMARCD2 MB21D2 RBBP8 RFX7 AGO1 MFSD6 TLCD3A BLCAP LOC100685822 ATG16L1 CTNNA3

Predicted targets, score 90 to 100 (44):
- ABRAXAS2 (abraxas 2, BRISC complex subunit)
- ACBD5 (acyl-CoA binding domain containing 5)
- ACSL4 (acyl-CoA synthetase long chain family member 4)
- ACVR1 (activin A receptor type 1)
- APPL1 (adaptor protein, phosphotyrosine interacting with PH domain and leucine zipper 1)
- CCDC126 (coiled-coil domain containing 126)
- CD302 (CD302 molecule)
- CEP170 (centrosomal protein 170)
- CFL2 (cofilin 2)
- CPEB1 (cytoplasmic polyadenylation element binding protein 1)
- DDHD2 (DDHD domain containing 2)
- DDX6 (DEAD-box helicase 6)
- DGKE (diacylglycerol kinase epsilon)
- ENPP5 (ectonucleotide pyrophosphatase/phosphodiesterase family member 5)
- FMR1 (Fragile X messenger ribonucleoprotein 1)
- GJA1 (gap junction protein alpha 1)
- HHIP (hedgehog interacting protein)
- INSIG1 (insulin induced gene 1)
- JADE1 (jade family PHD finger 1)
- LDAF1 (lipid droplet assembly factor 1)
- LONRF3 (LON peptidase N-terminal domain and ring finger 3)
- MID1IP1 (MID1 interacting protein 1)
- MPHOSPH9 (M-phase phosphoprotein 9)
- MYBL1 (MYB proto-oncogene like 1)
- PAN3 (poly(A) specific ribonuclease subunit PAN3)
- PCSK2 (proprotein convertase subtilisin/kexin type 2)
- PRUNE2 (prune homolog 2 with BCH domain)
- PURA (purine rich element binding protein A)
- RAP2C (RAP2C, member of RAS oncogene family)
- SEL1L3 (SEL1L family member 3)
- SERINC3 (serine incorporator 3)
- SH3D19 (SH3 domain containing 19)
- SLAIN1 (SLAIN motif family member 1)
- SLC6A6 (solute carrier family 6 member 6)
- SLMAP (sarcolemma associated protein)
- SNX2 (sorting nexin 2)
- ST18 (ST18 C2H2C-type zinc finger transcription factor)
- STIM2 (stromal interaction molecule 2)
- STX7 (syntaxin 7)
- SYBU (syntabulin)
- TAPT1 (transmembrane anterior posterior transformation 1)
- TBL1XR1 (TBL1X/Y related 1)
- ULK2 (unc-51 like autophagy activating kinase 2)
- ZBTB4 (zinc finger and BTB domain containing 4)

Transcript models since retired from RefSeq, score 80 or more (262):
XM_014106546 XM_005634848 XM_005618387 XM_005629496 XM_005629935 XM_014109257 XM_005634586 XM_014119390 XM_861130 XM_014109254 XM_014118210 XM_014113775 XM_005618107 XM_014106889 XM_005638236 XM_005632014 XM_014120704 XM_005623379 XM_014111758 XM_005618100 XM_014108329 XM_005636171 XM_005618106 XM_005615833 XM_014119169
XM_005619523 XM_845104 XM_014120706 XM_014114777 XM_014118819 XM_014122059 XM_005618105 XM_014110455 XM_536035 XM_014117462 XM_005639335 XM_005619519 XM_005631982 XM_014109263 XM_014122063 XM_014120864 XM_005630889 XM_014122827 XM_014107566 XM_014106856 XM_005621835 XM_014120136 XM_014108332 XM_005641353 XM_005619521
XM_014110064 XM_014118814 XM_014118487 XM_014121437 XM_005631052 XM_014116403 XM_003433309 XM_005626816 XM_005618102 XM_005634577 XM_014121919 XM_014112654 XM_014109255 XM_005622216 XM_014122062 XM_005625992 XM_005630893 XM_014113708 XM_014108327 XM_014110380 XM_014117504 XM_547247 XM_014109256 XM_014117503 XM_014122210
XM_014120427 XM_014108328 XM_014117461 XM_014111561 XM_014109258 XM_014120865 XM_014119389 XM_005634585 XM_014120421 XM_014119546 XM_014114774 XM_005618554 XM_005634584 XM_014108331 XM_005632038 XM_014118817 XM_005629495 XM_005628215 XM_014110568 XM_005619520 XM_014108326 XM_014108335 XM_014113776 XM_014120708 XM_005617835
XM_014108342 XM_005626812 XM_014122066 XM_005621830 XM_857127 XM_014112648 XM_014122065 XM_014117678 XM_005616980 XM_005631305 XM_014121411 XM_005626811 XM_014115238 XM_014107910 XM_014106386 XM_005624238 XM_005630887 XM_014114958 XM_005630655 XM_014114776 XM_014120707 XM_014122072 XM_005633766 XM_014108419 XM_005618389
XM_005632994 XM_005637968 XM_014114574 XM_014113199 XM_014120873 XM_005628505 XM_014115243 XM_005617877 XM_005631051 XM_005619522 XM_014118816 XM_014115239 XM_005631807 XM_014107909 XM_005622217 XM_014108291 XM_014114959 XM_005640381 XM_005616979 XM_005632037 XM_549615 XM_005634579 XM_005632039 XM_014110382 XM_005618099
XM_014119392 XM_005624237 XM_005618104 XM_014120730 XM_536887 XM_005617274 XM_014115698 XM_014119551 XM_005640228 XM_005618108 XM_014121702 XM_014113895 XM_005630892 XM_014113891 XM_005628218 XM_532310 XM_014119401 XM_005620448 XM_014116396 XM_014113280 XM_005617273 XM_014108333 XM_003640232 XM_014118936 XM_014115244
XM_005637356 XM_005641352 XM_005634003 XM_003640029 XM_014121436 XM_014115237 XM_014116166 XM_014109582 XM_005630890 XM_861842 XM_844926 XM_005634581 XM_014120099 XM_005630891 XM_014122060 XM_005619524 XM_003434127 XM_014108334 XM_014114195 XM_014115029 XM_014114778 XM_005634582 XM_014122068 XM_005632011 XM_545071
XM_014114309 XM_534280 XM_005616776 XM_005625130 XM_014122058 XM_005640195 XM_014122073 XM_005630656 XM_014118818 XM_014112459 XM_005632013 XM_014117980 XM_545567 XM_005639941 XM_005622630 XM_014121535 XM_014109262 XM_005616777 XM_005634583 XM_014107565 XM_014122067 XM_014108340 XM_005621871 XM_014108330 XM_014114775
XM_005618648 XM_014112455 XM_005641246 XM_014112208 XM_005641817 XM_014110980 XM_005627415 XM_005632012 XM_005621834 XM_005630888 XM_535606 XM_005637761 XM_005620447 XM_014121701 XM_014113893 XM_005638026 XM_005626810 XM_005626815 XM_005630639 XM_014121920 XM_014117861 XM_014122074 XM_005617876 XM_005628506 XM_014121543
XM_014119552 XM_014108345 XM_538509 XM_014109259 XM_014108325 XM_014107911 XM_014108339 XM_005624234 XM_850902 XM_014114804 XM_005624236 XM_014118815
